Organism: Saccharomyces cerevisiae S288C
Source: Gene Ontology annotations
Aspect: molecular function
Evidence codes: IBA biological aspect of ancestor; IDA direct assay; IEA electronic annotation; IMP mutant phenotype; RCA reviewed computational analysis

Genes annotated directly (1):
- MVD1: enables, IDA PMID:15169949; IMP PMID:15169949; IMP PMID:1779710; IDA (part of ergosterol biosynthetic process; has input (R)-5-diphosphonatomevalonate(4-); has output isopentenyl diphosphate(3-)) PMID:8626466; 5 more

GO term: diphosphomevalonate decarboxylase activity
Catalysis of the reaction: (R)-5-diphosphomevalonate + ATP = ADP + CO2 + H+ + isopentenyl diphosphate + phosphate.
Identifier: GO:0004163
Parent terms: is a carboxy-lyase activity
